Organism: Sus scrofa
Source: Gene Ontology annotations
Aspect: biological process
Evidence codes: IEA electronic annotation

Genes annotated directly (2):
- PLCG2 (phospholipase C gamma 2): involved in, IEA
- SYK (spleen associated tyrosine kinase): involved in, IEA

Further genes annotated to more specific terms (5):
KLRD1, LOC100519314, LOC100523789, LOC106507518, TYROBP

GO term: cellular response to lectin
Any process that results in a change in state or activity of a cell (in terms of movement, secretion, enzyme production, gene expression, etc.) as a result of a lectin stimulus. A lectin is a carbohydrate-binding protein, highly specific for binding sugar moieties.
Identifier: GO:1990858
Parent terms: is a response to lectin
Child terms with annotated genes: stimulatory C-type lectin receptor signaling pathway (7)
